negative regulation of cell-cell adhesion mediated by cadherin (GO:2000048)
Homo sapiens, miEAA, GO Annotations indirect mature

microRNAs (243):
hsa-miR-642a-5p, hsa-miR-5695, hsa-miR-7155-3p, hsa-miR-4524a-5p, hsa-miR-6803-3p, hsa-miR-185-5p, hsa-miR-95-5p, hsa-miR-15a-5p, hsa-miR-141-5p, hsa-miR-4789-5p, hsa-miR-450b-3p, hsa-miR-1291, hsa-miR-4721, hsa-miR-6842-5p, hsa-miR-133a-3p, hsa-miR-6871-3p, hsa-miR-30a-5p, hsa-miR-1252-3p, hsa-miR-6745, hsa-miR-302d-3p, hsa-miR-181c-5p, hsa-miR-3943, hsa-miR-451b, hsa-miR-326, hsa-miR-6715b-5p,
hsa-miR-1-3p, hsa-miR-6752-5p, hsa-miR-4651, hsa-miR-4655-3p, hsa-miR-429, hsa-miR-10b-5p, hsa-miR-6756-5p, hsa-miR-187-3p, hsa-miR-6759-5p, hsa-miR-3149, hsa-miR-27b-3p, hsa-miR-20a-5p, hsa-miR-30b-5p, hsa-miR-4469, hsa-miR-598-5p, hsa-miR-593-5p, hsa-miR-5088-3p, hsa-miR-374b-3p, hsa-miR-363-3p, hsa-miR-5088-5p, hsa-miR-4735-5p, hsa-miR-5193, hsa-miR-335-3p, hsa-miR-216b-3p, hsa-miR-199a-5p,
hsa-miR-378a-3p, hsa-miR-208a-5p, hsa-miR-6769a-5p, hsa-miR-466, hsa-miR-7106-3p, hsa-miR-3136-3p, hsa-miR-4524b-5p, hsa-miR-6867-5p, hsa-miR-516b-3p, hsa-miR-495-3p, hsa-miR-17-5p, hsa-miR-330-3p, hsa-miR-942-3p, hsa-miR-149-5p, hsa-miR-4755-5p, hsa-miR-18a-3p, hsa-miR-5694, hsa-miR-30c-5p, hsa-miR-3662, hsa-miR-383-5p, hsa-miR-26b-5p, hsa-miR-205-3p, hsa-miR-369-3p, hsa-miR-30e-5p, hsa-miR-5692c,
hsa-miR-630, hsa-miR-6766-5p, hsa-miR-6849-3p, hsa-miR-718, hsa-miR-146a-5p, hsa-miR-134-5p, hsa-miR-29a-3p, hsa-miR-6875-5p, hsa-miR-181a-5p, hsa-miR-6870-3p, hsa-miR-638, hsa-miR-324-5p, hsa-miR-101-5p, hsa-miR-140-5p, hsa-miR-106a-5p, hsa-miR-5011-5p, hsa-miR-7162-5p, hsa-miR-6793-5p, hsa-miR-204-5p, hsa-miR-423-3p, hsa-miR-3133, hsa-miR-4713-3p, hsa-miR-1293, hsa-miR-372-3p, hsa-miR-4727-5p,
hsa-miR-874-5p, hsa-miR-145-5p, hsa-miR-4769-3p, hsa-miR-9-5p, hsa-miR-1470, hsa-miR-6873-5p, hsa-miR-186-5p, hsa-miR-29c-3p, hsa-miR-512-3p, hsa-miR-4719, hsa-miR-5006-3p, hsa-miR-21-5p, hsa-miR-101-3p, hsa-miR-203a-3p, hsa-miR-6748-5p, hsa-miR-23b-3p, hsa-miR-6761-3p, hsa-miR-623, hsa-miR-363-5p, hsa-miR-6775-3p, hsa-miR-223-5p, hsa-miR-6732-5p, hsa-miR-935, hsa-miR-147a, hsa-miR-4269,
hsa-miR-6769b-5p, hsa-miR-125a-3p, hsa-miR-3126-5p, hsa-miR-519e-5p, hsa-miR-515-5p, hsa-miR-5682, hsa-miR-1-5p, hsa-miR-124-3p, hsa-miR-519d-5p, hsa-miR-15b-5p, hsa-miR-600, hsa-miR-1229-3p, hsa-miR-4755-3p, hsa-miR-211-5p, hsa-miR-6720-5p, hsa-miR-5699-5p, hsa-miR-449a, hsa-miR-6817-5p, hsa-miR-34a-5p, hsa-miR-125a-5p, hsa-miR-3924, hsa-miR-195-5p, hsa-miR-361-5p, hsa-miR-503-5p, hsa-miR-34c-5p,
hsa-miR-126-3p, hsa-miR-107, hsa-miR-190a-3p, hsa-miR-299-3p, hsa-miR-200c-3p, hsa-miR-139-5p, hsa-miR-34b-3p, hsa-miR-3941, hsa-miR-619-5p, hsa-miR-199a-3p, hsa-miR-670-5p, hsa-miR-3163, hsa-miR-20b-5p, hsa-miR-6814-5p, hsa-miR-129-5p, hsa-miR-1277-5p, hsa-miR-4667-3p, hsa-miR-603, hsa-miR-5006-5p, hsa-miR-205-5p, hsa-miR-16-5p, hsa-miR-3646, hsa-miR-4497, hsa-miR-497-5p, hsa-miR-329-3p,
hsa-miR-1825, hsa-miR-567, hsa-miR-297, hsa-miR-4483, hsa-miR-5196-3p, hsa-miR-424-5p, hsa-miR-576-5p, hsa-miR-769-3p, hsa-miR-6769a-3p, hsa-miR-4645-5p, hsa-miR-6506-5p, hsa-miR-7-2-3p, hsa-miR-22-3p, hsa-miR-4793-5p, hsa-miR-374a-5p, hsa-miR-5586-5p, hsa-miR-574-5p, hsa-miR-24-3p, hsa-miR-93-5p, hsa-miR-7110-5p, hsa-miR-6799-3p, hsa-miR-362-3p, hsa-miR-206, hsa-miR-5692b, hsa-miR-4323,
hsa-miR-568, hsa-miR-4263, hsa-miR-520g-3p, hsa-miR-4672, hsa-miR-144-3p, hsa-miR-3140-3p, hsa-miR-410-3p, hsa-miR-373-3p, hsa-miR-1277-3p, hsa-miR-5580-5p, hsa-miR-335-5p, hsa-miR-520h, hsa-miR-5692a, hsa-miR-627-3p, hsa-miR-5580-3p, hsa-miR-106b-5p, hsa-miR-504-5p, hsa-miR-7-1-3p, hsa-miR-382-5p, hsa-miR-660-3p, hsa-miR-8485, hsa-miR-208b-5p, hsa-miR-608, hsa-miR-516a-3p, hsa-miR-646,
hsa-miR-16-1-3p, hsa-miR-6512-3p, hsa-miR-6821-3p, hsa-miR-2115-5p, hsa-miR-5688, hsa-miR-374b-5p, hsa-miR-30a-3p, hsa-miR-126-5p, hsa-miR-6075, hsa-miR-320a-3p, hsa-miR-150-5p, hsa-miR-30d-5p, hsa-miR-29b-3p, hsa-miR-6838-5p, hsa-miR-200b-3p, hsa-miR-3173-5p, hsa-miR-4673, hsa-miR-296-5p
